# negative regulation of JUN kinase activity (GO:0043508)

Organism: Homo sapiens
Source: miEAA, GO Annotations indirect mature

microRNAs (312):
hsa-let-7a-5p, hsa-let-7b-5p, hsa-let-7c-5p, hsa-miR-1-3p, hsa-miR-101-3p, hsa-miR-103a-3p, hsa-miR-106a-5p, hsa-miR-107, hsa-miR-10a-5p, hsa-miR-10b-5p, hsa-miR-1202, hsa-miR-1208, hsa-miR-1238-3p, hsa-miR-124-3p, hsa-miR-1247-3p, hsa-miR-127-5p, hsa-miR-1273h-5p, hsa-miR-1277-5p, hsa-miR-1283, hsa-miR-129-1-3p, hsa-miR-129-2-3p, hsa-miR-129-5p, hsa-miR-1303, hsa-miR-1304-3p, hsa-miR-130b-5p,
hsa-miR-133a-3p, hsa-miR-133b, hsa-miR-140-5p, hsa-miR-146a-3p, hsa-miR-149-3p, hsa-miR-150-5p, hsa-miR-155-3p, hsa-miR-155-5p, hsa-miR-15a-5p, hsa-miR-15b-5p, hsa-miR-16-1-3p, hsa-miR-16-5p, hsa-miR-181a-5p, hsa-miR-181b-5p, hsa-miR-181c-3p, hsa-miR-182-5p, hsa-miR-1827, hsa-miR-183-3p, hsa-miR-183-5p, hsa-miR-187-3p, hsa-miR-190a-3p, hsa-miR-190a-5p, hsa-miR-190b-5p, hsa-miR-191-3p, hsa-miR-1910-3p,
hsa-miR-1910-5p, hsa-miR-192-5p, hsa-miR-193b-3p, hsa-miR-195-5p, hsa-miR-196a-5p, hsa-miR-196b-3p, hsa-miR-197-3p, hsa-miR-1976, hsa-miR-19a-3p, hsa-miR-19b-3p, hsa-miR-200a-3p, hsa-miR-200a-5p, hsa-miR-200b-5p, hsa-miR-202-3p, hsa-miR-203b-5p, hsa-miR-204-5p, hsa-miR-205-5p, hsa-miR-208a-3p, hsa-miR-20b-5p, hsa-miR-21-3p, hsa-miR-21-5p, hsa-miR-211-5p, hsa-miR-2116-3p, hsa-miR-216a-5p, hsa-miR-218-5p,
hsa-miR-224-5p, hsa-miR-24-3p, hsa-miR-2467-3p, hsa-miR-26b-5p, hsa-miR-301a-5p, hsa-miR-301b-5p, hsa-miR-30a-5p, hsa-miR-30b-3p, hsa-miR-3121-3p, hsa-miR-3123, hsa-miR-3124-3p, hsa-miR-3127-3p, hsa-miR-3129-3p, hsa-miR-3160-3p, hsa-miR-3163, hsa-miR-3174, hsa-miR-3192-5p, hsa-miR-32-5p, hsa-miR-3201, hsa-miR-320a-3p, hsa-miR-320e, hsa-miR-329-5p, hsa-miR-330-3p, hsa-miR-335-5p, hsa-miR-340-5p,
hsa-miR-342-3p, hsa-miR-346, hsa-miR-3609, hsa-miR-3612, hsa-miR-3613-3p, hsa-miR-3614-3p, hsa-miR-3654, hsa-miR-3658, hsa-miR-365a-3p, hsa-miR-365b-3p, hsa-miR-3662, hsa-miR-3665, hsa-miR-3667-3p, hsa-miR-3675-3p, hsa-miR-3689a-3p, hsa-miR-3689b-3p, hsa-miR-3689c, hsa-miR-374c-5p, hsa-miR-377-5p, hsa-miR-378a-3p, hsa-miR-378b, hsa-miR-378c, hsa-miR-378d, hsa-miR-378e, hsa-miR-378f,
hsa-miR-378h, hsa-miR-378i, hsa-miR-3921, hsa-miR-3925-3p, hsa-miR-3927-5p, hsa-miR-3928-5p, hsa-miR-3972, hsa-miR-3973, hsa-miR-3976, hsa-miR-410-3p, hsa-miR-412-3p, hsa-miR-422a, hsa-miR-424-5p, hsa-miR-4252, hsa-miR-4257, hsa-miR-4279, hsa-miR-4282, hsa-miR-4284, hsa-miR-4289, hsa-miR-4317, hsa-miR-4318, hsa-miR-4433b-3p, hsa-miR-4436b-5p, hsa-miR-4446-5p, hsa-miR-4460,
hsa-miR-4464, hsa-miR-4477b, hsa-miR-4487, hsa-miR-4502, hsa-miR-450a-5p, hsa-miR-4517, hsa-miR-4534, hsa-miR-454-5p, hsa-miR-455-3p, hsa-miR-4635, hsa-miR-4645-3p, hsa-miR-4653-3p, hsa-miR-4653-5p, hsa-miR-4667-3p, hsa-miR-4693-5p, hsa-miR-4703-3p, hsa-miR-4712-5p, hsa-miR-4717-3p, hsa-miR-4720-3p, hsa-miR-4722-3p, hsa-miR-4728-5p, hsa-miR-4738-3p, hsa-miR-4748, hsa-miR-4753-3p, hsa-miR-4755-5p,
hsa-miR-4760-3p, hsa-miR-4763-5p, hsa-miR-4791, hsa-miR-4804-3p, hsa-miR-497-5p, hsa-miR-4999-3p, hsa-miR-499a-5p, hsa-miR-5003-3p, hsa-miR-5006-5p, hsa-miR-5009-5p, hsa-miR-5011-5p, hsa-miR-5088-3p, hsa-miR-5089-5p, hsa-miR-513a-3p, hsa-miR-513b-3p, hsa-miR-513b-5p, hsa-miR-515-5p, hsa-miR-5186, hsa-miR-5193, hsa-miR-5196-3p, hsa-miR-5197-3p, hsa-miR-519e-5p, hsa-miR-520d-5p, hsa-miR-520g-3p, hsa-miR-520h,
hsa-miR-524-5p, hsa-miR-548ac, hsa-miR-548ae-3p, hsa-miR-548ah-3p, hsa-miR-548ah-5p, hsa-miR-548aj-3p, hsa-miR-548am-3p, hsa-miR-548aq-3p, hsa-miR-548bb-3p, hsa-miR-548c-3p, hsa-miR-548d-3p, hsa-miR-548h-3p, hsa-miR-548j-3p, hsa-miR-548m, hsa-miR-548x-3p, hsa-miR-548z, hsa-miR-556-5p, hsa-miR-5571-5p, hsa-miR-5579-3p, hsa-miR-558, hsa-miR-5582-3p, hsa-miR-5583-5p, hsa-miR-562, hsa-miR-5694, hsa-miR-5697,
hsa-miR-580-3p, hsa-miR-582-5p, hsa-miR-590-5p, hsa-miR-600, hsa-miR-606, hsa-miR-6071, hsa-miR-6072, hsa-miR-6073, hsa-miR-6086, hsa-miR-619-5p, hsa-miR-623, hsa-miR-624-3p, hsa-miR-629-3p, hsa-miR-642b-5p, hsa-miR-6499-3p, hsa-miR-650, hsa-miR-6504-3p, hsa-miR-6505-3p, hsa-miR-6506-5p, hsa-miR-6509-3p, hsa-miR-6510-5p, hsa-miR-6511a-5p, hsa-miR-6514-5p, hsa-miR-6516-5p, hsa-miR-655-3p,
hsa-miR-655-5p, hsa-miR-656-3p, hsa-miR-657, hsa-miR-660-3p, hsa-miR-670-3p, hsa-miR-6718-5p, hsa-miR-6727-3p, hsa-miR-6734-3p, hsa-miR-6747-3p, hsa-miR-6755-3p, hsa-miR-6755-5p, hsa-miR-6756-3p, hsa-miR-6758-3p, hsa-miR-6758-5p, hsa-miR-6760-3p, hsa-miR-6771-3p, hsa-miR-6776-3p, hsa-miR-6778-3p, hsa-miR-6779-5p, hsa-miR-6780a-5p, hsa-miR-6785-5p, hsa-miR-6794-3p, hsa-miR-6799-5p, hsa-miR-6806-3p, hsa-miR-6807-5p,
hsa-miR-6814-5p, hsa-miR-6817-3p, hsa-miR-6818-3p, hsa-miR-6818-5p, hsa-miR-6826-3p, hsa-miR-6828-3p, hsa-miR-6828-5p, hsa-miR-6837-3p, hsa-miR-6838-5p, hsa-miR-6856-5p, hsa-miR-6873-3p, hsa-miR-6883-3p, hsa-miR-6883-5p, hsa-miR-6884-3p, hsa-miR-6887-3p, hsa-miR-6891-3p, hsa-miR-6892-3p, hsa-miR-7106-3p, hsa-miR-7106-5p, hsa-miR-7110-3p, hsa-miR-7151-5p, hsa-miR-744-3p, hsa-miR-766-3p, hsa-miR-767-3p, hsa-miR-770-5p,
hsa-miR-7843-3p, hsa-miR-7856-5p, hsa-miR-8058, hsa-miR-8082, hsa-miR-892a, hsa-miR-921, hsa-miR-92a-3p, hsa-miR-92b-3p, hsa-miR-93-3p, hsa-miR-93-5p, hsa-miR-938, hsa-miR-98-5p
